Lymecycline Action Pathway
Homo sapiens, SMPDB, Enrichment Map gene sets

Identifier: SMP0000295

Genes (1):
rplS
